Organism: Homo sapiens
Source: ChEA3, GTEx co-expression library
Content: the 300 genes whose expression follows the factor's most closely across GTEx samples

Co-expressed genes (300):
ZNF704 PCDHB12 MPDZ CPED1 ADAMTS9-AS2 EMSY CASP12 HECTD2 PRKG1 PPP1CA RIMKLB PCDHB9 KANSL1L ECM2 SETBP1 PCDHB7 WTIP NTF3 RBMS3 RNF180 PSMG3 COL14A1 ZFHX3 SLC61A1 PKD2
MIPOL1 CCDC137 HDX AKT3 ARHGEF17 RSF1 RPUSD1 ZNF615 TMEM47 CRTC3 A2M-AS1 PCDHB18P HEY2 NFIA PCDHB6 PCDHB15 ZNF280D UBR1 TCF7L1 YPEL2 TTC28 ZNF532 C1QTNF2 MCAM FRY
MACROH2A1 LETR1 ADAMTSL3 SEPTIN7P2 MIB1 CNTN4 GULP1 OTUB1 LTBP3 PCDHB4 COL18A1 SMIM10 ZNF639 RASL12 RCC2 EPC2 CLIC4 NXPH3 IMMP2L ARMCX1 TMEM154 DORIP1 BCL11A PCDHB11 AP1B1
AP2S1 FOXC1 SMAD4 CNTLN LINC01278 FLNA MAP7D3 NR2F2-AS1 LYPLA2 SLC27A4 LDLRAD2 LRP6 PCDHB10 FGFR1 C1QTNF7 LHFPL6 MSRB3 GM2A GLIS2 MAPK13 KLHDC1 PITPNA PMEPA1 PPIA MARK2
FILIP1L ARF5 SSPN TMEM9B RRAS TGFA ZBTB8A ACTA2 ARPC5L PDE5A PCDHB5 PLSCR4 FERMT2 ASPN LPAR5 SAV1 ZFPM2 NBEAL1 FMOD ADIRF TBX2-AS1 ZNF678 FBXL7 SH3BP1 PYM1
NPR2 ROCK1 TBXA2R BMPR1A CAPZA1 EOGT ESYT2 C11orf96 FHL5 FOXC2 PCDHGA5 MRGPRF-AS1 TRABD2B REEP4 PRDM6 UBA2 NUP50 LINC00310 SAPCD2 NACC1 STK38L OGN PCDHB8 SCMH1 OXLD1
ZNF34 ATXN2 FTX IGFBP7 KCTD5 HMGCR PLEKHA3 TINAGL1 DAPP1 MAFK PABPC4L MINDY4 RBPMS SACK1H SGCE LTB4R LRCH2 GFOD3P INPP5B FBLIM1 GLT8D2 CSPG4 C1orf54 PTGIS POLR2M
ZBED8 C5orf24 FBXL3 DDX41 HCCAT5 TAGLN ACTA2-AS1 HNRNPLL TNS1 ESD CAVIN3 CRYBG1 SBDSP1 CALHM5 LRCH3 KLF12 COX20 TRPC1 ATF2 RAB11A RAPGEFL1 DDX49 PDCD6 DCUN1D4 GARRE1
SPEG RIN1 LATS2 ZNF296 LCA5 ANTXR1 NECTIN1 POGLUT3 GLTP ENAH PPP1R14A ATP6V0D1 SIRT7 TXNDC16 EIF6 NTRK3 CEP120 ATP8B2 JAM3 CSRP2 NBEAL2 SESTD1 DSTN DACT1 LAD1
SLC12A4 DBNL GRK5 CHSY3 GET3 ATRX MEF2D ANKRD6 PKP3 ZNF385A MIR497HG MTA2 TET3 ASB6 FREM1 SUSD5 SEMA4A CBX4 COL8A2 ZBTB7B ZNF347 CLN6 SOD3 TWSG1 GJA4
MSC-AS1 KCNA5 RASAL1 VAMP4 FARSA ANO6 NOX4 SMAD9 SGPP2 SMAD7 RGS5 DIXDC1 GINM1 POLK PUSL1 DGKA TMEM250 VAV3 CMIP SGCB CAPN7 RHBDL2 PSME3 PCDHB13 KREMEN1
EBF1 ADORA2B GNA15 LINC00222 RERG DIP2C ATF7 SMOC2 RAB27B AMIGO2 ARHGAP27 EDNRA LATS1 ZNF727 ANKAR CHMP1A LINC00670 RAB25 SBDS MFAP4 CD151 SOX21-AS1 ZDHHC15 SLC26A10P TTLL12

Transcription factor: ZBTB10 (zinc finger and BTB domain containing 10)
